# FFAR1

Organism: Homo sapiens
Source: Harmonizome dataset Pathway Commons Protein-Protein Interactions
Set type: interacting protein
Association: protein-protein associations from low-throughput or high-throughput protein-protein interaction data
Measurement: association by data aggregation

free fatty acid receptor 1. This gene encodes a member of the GP40 family of G protein-coupled receptors that are clustered together on chromosome 19. The encoded protein is a receptor for medium and long chain free fatty acids and may be involved in the metabolic regulation of insulin secretion. Polymorphisms in this gene may be associated with type 2 diabetes. [provided by RefSeq, Apr 2009] (NCBI Entrez Gene Database, 2864)

Genes (7):
GNA14, GNA11, GCG, GNA15, GIP, GNAQ, GNAI1

Link: http://www.ncbi.nlm.nih.gov/gene/2864
